Organism: Drosophila melanogaster
Source: FlyBase phenotype annotations (phenotypic class, or the anatomical structure affected)

Genes whose perturbation gives this phenotype (57):
- Sin1 (SAPK-interacting protein 1): Sin1<e03756> PMID:19875983; Sin1<e03756> (third instar larval stage) PMID:22243747
- Mical (Molecule interacting with CasL): Mical<15256> PMID:19881505; Mical<KK102751> PMID:23197702; Mical<15256> (pupal stage, somatic clone) PMID:24068890
- RluA-1 (RluA pseudouridine synthase 1): RluA-1<del-HDR> PMID:33028630
- Nak (Numb-associated kinase): Nak<2> (larval stage, somatic clone) PMID:22017988
- prd1 (pruning defect 1): prd1<M56> (prepupal stage P1, somatic clone) PMID:30142146; prd1<PS1> (pupal stage P5, somatic clone) PMID:30142146
- Pten (Phosphatase and tensin homolog): Pten<1> (pupal stage, somatic clone) PMID:24068890; Pten<c494> (pupal stage, somatic clone) PMID:24068890
- Ube3a (Ubiquitin protein ligase E3A): Ube3a<Δ15-8> PMID:18996915; Ube3a<Δ3-8> PMID:18996915
- drpr (draper): drpr<indel> PMID:35058357; drpr<Δ5> PMID:16980964; drpr<Δ5> (P-stage) PMID:39191750; 2 more
- xit (xiantuan): xit<A> (P-stage) PMID:39191750
- Nrg (Neuroglian): Nrg<l4> (P-stage, somatic clone) PMID:25158855
- Sec71 (Secretory 71): Sec71<Ex11> (prepupal stage, somatic clone) PMID:28420712
- Sar1 (Secretion-associated Ras-related 1): Sar1<11-3-63> (pupal stage, somatic clone) PMID:29769219; Sar1<11-3-63> (prepupal stage P1, somatic clone) PMID:29769219
- Dlic (Dynein light intermediate chain): Dlic<2> (somatic clone) PMID:18758452
- ct (cut): ct<C145> (somatic clone) PMID:12654247; ct<C145> (somatic clone) PMID:18093520
- kn (knot): kn<1> (somatic clone) PMID:18093520; kn<KN2> (somatic clone) PMID:18093520
- robo1 (roundabout 1): robo1<UAS.Tag:HA,Tag:SS(wg)> PMID:18817767
- chb (chromosome bows): chb<4> (P-stage, somatic clone) PMID:35649352; chb<4> (larval stage, somatic clone) PMID:35649352; chb<464> (P-stage, somatic clone) PMID:35649352; 1 more
- ena (enabled): ena<46> (somatic clone) PMID:16003769
- Vps28 (Vacuolar protein sorting 28): Vps28<B9> (cell autonomous, pupal stage, somatic clone) PMID:25676218; Vps28<B9> (P-stage, somatic clone) PMID:25158855
- Patronin (patronin): Patronin<c9-c5> (somatic clone) PMID:30920370; Patronin<c9-c5> (pupal stage, somatic clone) PMID:30920370; Patronin<k07433> (pupal stage, somatic clone) PMID:30920370
- Dronc (Death regulator Nedd2-like caspase): Dronc<ΔA8> PMID:16980964
- slmb (supernumerary limbs): slmb<8> (pupal stage, somatic clone) PMID:24068890
- usp (ultraspiracle): usp<2> (somatic clone) PMID:18616799
- rictor (rapamycin-insensitive companion of Tor): rictor<Δ2> PMID:19875983
- Nmnat (Nicotinamide mononucleotide adenylyltransferase): Nmnat<Δ4790-2> (somatic clone) PMID:21596138
- Dscam1 (Down syndrome cell adhesion molecule 1): Dscam1<21> (third instar larval stage) PMID:22243747; Dscam1<10.27.25> PMID:23764288; Dscam1<05518> PMID:23764288; 2 more
- stan (starry night): stan<E59> (somatic clone) PMID:12074553
- hpo (hippo): hpo<MGH4> (somatic clone) PMID:16906135
- Dark (Death-associated APAF1-related killer): Dark<CD4> PMID:16980964
- Rab1 (Rab1): Rab1<e01287> (prepupal stage P1, somatic clone) PMID:29769219; Rab1<e01287> (pupal stage, somatic clone) PMID:29769219
- RtcB (RtcB RNA ligase): RtcB<1-4B> PMID:41325493
- Atg5 (Autophagy-related 5): Atg5<5cc5> (P-stage) PMID:38408233
- esn (espinas): esn<KO6> (third instar larval stage) PMID:21937715
- AP-1-2beta (Adaptor Protein complex 1/2, beta subunit): AP-1-2β<Δ1> (pupal stage P5, somatic clone) PMID:30142146
- wts (warts): wts<P1> (somatic clone) PMID:16906135
- cnn (centrosomin): cnn<HK21> (pupal stage) PMID:30920370
- heca (headcase): heca<43> PMID:23197702; heca<43> (cell autonomous, somatic clone) PMID:23197702
- cv-c (crossveinless c): cv-c<1260> (embryonic stage) PMID:20384791
- AP-2alpha (Adaptor Protein complex 2, alpha subunit): AP-2α<3> (pupal stage P5, somatic clone) PMID:30142146
- unc-104 (uncoordinated-104): unc-104<170> (pupal stage P5, somatic clone) PMID:30142146
- Rab5 (Rab5): Rab5<2> (P-stage, somatic clone) PMID:25158855
- spas (spastin): spas<5.75> PMID:18093520
- Alg10 (ALG10 alpha-1,2-glucosyltransferase): Alg10<wgd> (larval stage) PMID:39191750; Alg10<wgd> (P-stage) PMID:39191750
- Rac1 (Rac1): Rac1<J11> PMID:14530299
- Atg8a (Autophagy-related 8a): Atg8a<G116X> (P-stage) PMID:38408233; Atg8a<d4> (P-stage) PMID:38408233; Atg8a<KG07569> (P-stage) PMID:38408233
- Yif1 (Yip1-interacting factor 1): Yif1<10-46> (pupal stage, somatic clone) PMID:29769219; Yif1<Δ56> (pupal stage, somatic clone) PMID:29769219; Yif1<Δ25> (pupal stage, somatic clone) PMID:29769219; 1 more
- Nab2 (Nuclear polyadenosine RNA-binding 2): Nab2<ex3> PMID:38985523
- Syx7 (Syntaxin 7): Syx7<1> (P-stage, somatic clone) PMID:25158855
- Sox14 (Sox box protein 14): Sox14<Δ13> (pupal stage, somatic clone) PMID:24068890; Sox14<Δ15> (somatic clone) PMID:19881505; Sox14<Δ13> PMID:19881505
- eff (effete): eff<mer4> PMID:18996915
- shrb (shrub): shrb<4> (cell autonomous, pupal stage, somatic clone) PMID:25676218; shrb<4> (somatic clone) PMID:16713958; shrb<G5> (P-stage, somatic clone) PMID:25158855
- Iswi (Imitation SWI): Iswi<2> (third instar larval stage) PMID:33980485
- hiw (highwire): hiw<ΔN> PMID:23764288
- Cul1 (Cullin 1): Cul1<EX> (pupal stage, somatic clone) PMID:24068890
- AP-2mu (Adaptor Protein complex 2, mu subunit): AP-2μ<NN20> (pupal stage P5, somatic clone) PMID:30142146
- Yip1d1 (Yip1 domain-containing 1): Yip1d1<2-20> (prepupal stage P1, somatic clone) PMID:29769219; Yip1d1<1-21> (somatic clone, wandering third instar larval stage) PMID:29769219
- Fmr1 (Fragile X messenger ribonucleoprotein 1): Fmr1<Δ50M> PMID:23764288

Further genes annotated to more specific terms (5):
lola, Imp, prel, path, Dcr-1

Phenotype: larval dorsal multidendritic neuron ddaC
Larval class IV multidendritic neuron whose cell body is located fairly centrally among the dendritic arborizing neurons of the dorsal sensory cluster (Grueber et al., 2002; Orgogozo and Grueber, 2005). Its dendrites cover a dorsal region of the body wall of its segment and do not overlap with the dendrites of the anterior ventral (vdaa) neuron (Grueber et al., 2002). Its axon terminals are found in a dorsal region of the nociceptive neuropil (Li et al., 2019).
Identifier: FBbt:00002027
Synonyms: larval C4da D neuron; larval class IV dendritic arborization dorsal neuron
Parent terms: is a larval dorsal multidendritic neuron; is a larval multidendritic class IV neuron
Child terms with annotated genes: abdominal dorsal multidendritic neuron ddaC (5)
